Gene set: PMC2701885__F2
Species: Homo sapiens
Database: Harmonizome dataset PFOCR Pathway Figure Associations 2023
Description: Hepatitis C virus versus innate and adaptive immune responses: a tale of coevolution and coexistence (Pathway Figure Optical Character Recognition, )
Study: PMC2701885
Link: https://pfocr.wikipathways.org/figures/PMC2701885__F2.html
Set type: pathway

Genes (13):
IFNAR1, IFNAR2, IRF3, IRF7, IRF9, JAK1, SOCS1, SOCS3, STAT1, STAT2, TBK1, TLR3, TYK2
